InterPro Predicted Protein Domain Annotations
Organism: Homo sapiens
Source: Harmonizome
Protein domains predicted for gene products based on sequence similarity to known domain signatures

## Alkaline phosphatase
Genes: ALPI, ALPL, ALPP, ALPG

## Visinin-like protein 2
Genes: HPCAL4

## HAUS augmin-like complex subunit 5
Genes: HAUS5

## SIT4 phosphatase-associated protein family
Genes: PPP6R1, PPP6R2, PPP6R3

## Ribosomal protein L4 domain
Genes: MRPL4, RPL4

## Peptidyl-prolyl cis-trans isomerase, PpiC-type
Genes: PIN1, PIN4

## GAD domain
Genes: DARS2

## Wiskott-Aldrich syndrome protein
Genes: WAS

## Tumor necrosis factor ligand superfamily member 6
Genes: FASLG

## Protein kinase C, theta
Genes: PRKCQ

## DNA repair protein XRCC4, C-terminal
Genes: XRCC4

## Phenylalanyl-tRNA synthetase, B3/B4
Genes: FARSB

## Cytochrome c oxidase subunit II C-terminal
Genes: MT-CO2

## Protein of unknown function DUF2419
Genes: QNG1

## Peptidase C12, ubiquitin carboxyl-terminal hydrolase
Genes: BAP1, UCHL1, UCHL3, UCHL5

## Concentrative nucleoside transporter N-terminal domain
Genes: SLC28A1, SLC28A2, SLC28A3

## GrpE nucleotide exchange factor
Genes: GRPEL1, GRPEL2

## Ribosomal protein L1, 3-layer alpha/beta-sandwich
Genes: MRPL1, RPL10A

## Cyclin-dependent kinase 2-interacting protein
Genes: CINP

## Helicase Ercc3
Genes: ERCC3

## Polycystic kidney disease type 2 protein
Genes: PKD1L2, PKD2, PKD2L1, PKD2L2, PKDREJ

## Carbohydrate kinase, FGGY, N-terminal
Genes: FGGY, GK, GK2, GK5, SHPK, XYLB

## Vitelline membrane outer layer protein I (VOMI)
Genes: VMO1

## YjgF/Yer057p/UK114 family
Genes: RIDA

## NADH:ubiquinone oxidoreductase intermediate-associated protein 30
Genes: NDUFAF1

## Glucose-6-phosphate dehydrogenase, active site
Genes: G6PD, H6PD

## Periplasmic sensor domain-like
Genes: CACHD1

## Melanoma-associated antigen 1
Genes: MAGEA1

## NADH-ubiquinone oxidoreductase 51 kDa subunit, FMN-binding domain
Genes: NDUFV1

## Mitochondrial matrix Mmp37
Genes: TAMM41

